Relations of Homo sapiens C1orf167 in curated interaction databases, through Pathway Commons

C1orf167 interacts with DDX39A (BioGRID) [PMID 32393512]; METTL3 (IntAct/BioGRID) [PMID 29507755]; MYCN (BioGRID) [PMID 35013218]; RECQL4 (BioGRID) [PMID 29229926].